PLEKHA5 (Homo sapiens): relations recorded in MSigDB transcription factor motif sets

PLEKHA5 has its expression controlled by FOXA1; FOXC1; FOXF2; FOXO1; FOXO3; FOXO4; JUN; LEF1; SRY.